Abnormal Response To Transplant MP:0005671
Mus musculus, Enrichr library MGI Mammalian Phenotype Level 4 2024

Set type: genes associated with a phenotype
Resource: http://www.informatics.jax.org/

Genes (26):
Prkcd, Cx3cr1, MIR301A, Rag2, Greb1, Cd200r1, Cd40, Tnf, Cd8a, Kit, Zbtb7a, Pdcd1, INS, Cd276, Ggta1, Tcf12, Cytip, Prkdc, HLA-DQB1, Il2rb, Il2, Kitl, Fgf7, Ifng, Il13,
Tlr5
